prechordal plate formation
Danio rerio, FishEnrichr library Phenotype GeneRIF Predicted zscore

Set type: genes predicted for the term from their co-expression with genes already linked to it

Genes (95):
- tbx16 (T-box transcription factor 16)
- foxa3 (forkhead box A3)
- ncaph (non-SMC condensin I complex, subunit H)
- her7 (hairy and enhancer of split related-7)
- cyp26a1 (cytochrome P450 family 26 subfamily A member 1)
- ssrp1a (structure specific recognition protein 1a)
- ajuba (ajuba LIM protein)
- gspt1l (G1 to S phase transition 1, like)
- slc43a1a (solute carrier family 43 member 1a)
- ryk (receptor like tyrosine kinase)
- id1 (inhibitor of DNA binding 1, HLH protein)
- her1 (hairy-related 1)
- gpc4 (glypican 4)
- gsc (goosecoid)
- etv5b (ETS variant transcription factor 5b)
- fbl (fibrillarin rRNA 2'-O-methyltransferase)
- nucleolin (nucleolin multifunctional protein)
- racgap1 (Rac GTPase activating protein 1)
- rbmx (RNA binding motif protein X-linked)
- aplnrb (apelin receptor b)
- ccnd1 (cyclin D1)
- amotl2a (angiomotin like 2a)
- nog1 (noggin 1)
- sfrp1a (secreted frizzled-related protein 1a)
- ctcf (CCCTC-binding factor (zinc finger protein))
- mttp (microsomal triglyceride transfer protein)
- rac1a (Rac family small GTPase 1a)
- etv4 (ETS variant transcription factor 4)
- tdgf1 (teratocarcinoma-derived growth factor 1)
- fzd7a (frizzled class receptor 7a)
- crabp2b (cellular retinoic acid binding protein 2, b)
- snai1a (snail family zinc finger 1a)
- efnb2b (ephrin B2b)
- alcamb (activated leukocyte cell adhesion molecule b)
- cers2b (ceramide synthase 2b)
- snu13b (SNU13 homolog, small nuclear ribonucleoprotein b (U4/U6.U5))
- vangl2 (VANGL planar cell polarity protein 2)
- lft2 (lefty2)
- cdx4 (caudal type homeobox 4)
- gata6 (GATA binding protein 6)
- ephb4b (eph receptor B4b)
- akap12b (A-kinase anchoring protein 12b)
- itga5 (integrin subunit alpha 5)
- foxi1 (forkhead box i1)
- hes3 (hes family bHLH transcription factor 3)
- apela (apelin receptor early endogenous ligand)
- sox32 (SRY-box transcription factor 32)
- vrtn (vertebrae development associated)
- hcfc1a (host cell factor C1a)
- smo (smoothened, frizzled class receptor)
- bms1 (BMS1 ribosome biogenesis factor)
- elavl1a (ELAV like RNA binding protein 1a)
- pard6gb (par-6 family cell polarity regulator gamma b)
- ruvbl2 (RuvB-like AAA ATPase 2)
- dvl2 (dishevelled segment polarity protein 2)
- tbxta (T-box transcription factor Ta)
- metap2b (methionyl aminopeptidase 2b)
- arf1 (ARF GTPase 1)
- wls (Wnt ligand secretion mediator)
- hdac1 (histone deacetylase 1)
- cxadr (CXADR cell adhesion molecule)
- fgf3 (fibroblast growth factor 3)
- rad21a (RAD21 cohesin complex component a)
- ror2 (receptor tyrosine kinase-like orphan receptor 2)
- krt8 (keratin 8)
- sall4 (spalt-like transcription factor 4)
- lft1 (lefty1)
- ctnna1 (catenin alpha 1)
- dld (deltaD)
- fzd7b (frizzled class receptor 7b)
- wnt5b (wingless-type MMTV integration site family, member 5b)
- noto (notochord homeobox)
- sae1 (SUMO1 activating enzyme subunit 1)
- lamb1a (laminin subunit beta 1a)
- akt2 (AKT serine/threonine kinase 2)
- ybx1 (Y box binding protein 1)
- sdc2 (syndecan 2)
- sulf1 (sulfatase 1)
- fgfr1a (fibroblast growth factor receptor 1a)
- wnt11 (wingless-type MMTV integration site family, member 11)
- bmp2b (bone morphogenetic protein 2b)
- pou5f3 (POU domain, class 5, transcription factor 3)
- foxd3 (forkhead box D3)
- cdt1 (chromatin licensing and DNA replication factor 1)
- csad (cysteine sulfinic acid decarboxylase)
- smad5 (SMAD family member 5)
- net1 (neuroepithelial cell transforming 1)
- fgf8a (fibroblast growth factor 8a)
- smarca4a (SWI/SNF related BAF chromatin remodeling complex subunit ATPase 4a)
- esco2 (establishment of sister chromatid cohesion N-acetyltransferase 2)
- rarab (retinoic acid receptor, alpha b)
- yap1 (Yes1 associated transcriptional regulator)
- ism1 (isthmin 1)
- panx1a (pannexin 1a)
- ddx39ab (DExD-box helicase 39Ab)
